# respiratory chain complex

Organism: Pseudomonas aeruginosa PAO1
Source: Gene Ontology annotations
Aspect: cellular component
Evidence codes: IBA biological aspect of ancestor

Any protein complex that is part of a respiratory chain.

Genes annotated directly (2):
- coxB (cytochrome C oxidase subunit II): part of, IBA
- cyoA (cytochrome o ubiquinol oxidase subunit II): part of, IBA

Further genes annotated to more specific terms (26):
atpA atpB atpC atpD atpE atpF atpG atpH coIII coxA cyoC cyoD fliI nuoA2 nuoB nuoD nuoF nuoH nuoI nuoJ nuoL nuoM nuoN PA1697 PA1883
PA4430

Identifier: GO:0098803
Synonyms: respirasome
Parent terms: is a protein-containing complex
Child terms with annotated genes: cytochrome o ubiquinol oxidase complex (2); proton-transporting ATP synthase complex (10); respiratory chain complex I (11); respiratory chain complex III (1); respiratory chain complex IV (2)
